C12orf57 (Homo sapiens): relations recorded in curated interaction databases

C12orf57 interacts with ACO1 (BioGRID) [PMID 22939629]; AGAP3 (BioGRID) [PMID 35271311]; ALK (IntAct/BioGRID) [PMID 35384245]; ANKK1 (IntAct/BioGRID) [PMID 32296183]; ANKRD50 (BioGRID) [PMID 35271311]; ARHGAP39 (IntAct/BioGRID) [PMID 32203420]; BLMH (BioGRID) [PMID 33961781]; CAPZB (BioGRID) [PMID 35271311]; CCNL1 (BioGRID) [PMID 33961781]; CIMAP1A (BioGRID) [PMID 33961781]; CNOT7 (BioGRID) [PMID 33961781]; COL1A1 (BioGRID) [PMID 22939629]; CRYBG2 (BioGRID) [PMID 33961781]; EGLN3 (IntAct/BioGRID) [PMID 26972000]; EMC4 (BioGRID) [PMID 33961781]; ESR1 (IntAct/BioGRID) [PMID 31527615]; ESR2 (BioGRID) [PMID 29509190]; FKBP7 (BioGRID) [PMID 22939629]; HNRNPH1 (BioGRID) [PMID 26760575]; INSL3 (IntAct/BioGRID) [PMID 32296183]; LETM1 (BioGRID) [PMID 22939629]; PALM2AKAP2 (BioGRID) [PMID 22939629]; PLXNB2 (BioGRID) [PMID 22939629]; PPP1CA (IntAct/BioGRID) [PMID 26186194, 28514442, 33961781]; PPP1CC (BioGRID) [PMID 30344098, 33961781].
C12orf57 interacts with RPL35A (BioGRID) [PMID 33961781]; SNAP23 (BioGRID) [PMID 22939629]; SNX27 (BioGRID) [PMID 34315543]; SRI (BioGRID) [PMID 26344197]; TACC1 (BioGRID) [PMID 22939629]; TANC1 (BioGRID) [PMID 35271311]; TANC2 (BioGRID) [PMID 33961781]; TAX1BP3 (BioGRID) [PMID 33961781]; THAP7 (BioGRID) [PMID 33961781]; TMEM154 (BioGRID) [PMID 33961781]; TRIM25 (BioGRID) [PMID 29117863]; VPS29 (BioGRID) [PMID 35271311]; VPS35 (BioGRID) [PMID 35271311]; YIPF3 (BioGRID) [PMID 33961781]; YTHDF1 (BioGRID) [PMID 33961781]; YWHAB (BioGRID) [PMID 35271311].